# Purkinje cell layer corpus cerebelli

Organism: Danio rerio
Source: FishEnrichr library Phenotype GeneRIF Predicted zscore
Set type: genes predicted for the term from their co-expression with genes already linked to it

Genes (72):
abrab, adarb1a, agrn, aicda, apc, arnt2, asic2, atp6v1aa, avpr1ab, cacna1aa, cacna1ab, cdk5r1b, cdx1b, clcn2b, clstn1, cntn1b, cntn2, crmp1, diras1a, dkk3a, dmxl2, dpysl3, draxina, fez1, fgf1a,
fgf5, gabrb2a, galr2b, gbp4, gcgrb, glra1, hdac4, hsp70.3, hsp90aa1.2, ifng1r, islr2, kcnip3b, kidins220b, kif1b, kif5aa, l1camb, ldb2a, lef1, lurap1, msi2b, mul2, npas4a, nr5a1a, nsfa, ntrk2b,
olfm1a, opn4xb, pcdh15a, pcdh17, pcdh19, pth4, rac3b, rxfp1, scn8aa, scube1, shox, sim1a, slit1a, snap25a, sox6, spred2b, sst1.1, stmn4, tcf7l2, tnni1a, zic1, zic3
